19266279-ST2
Homo sapiens, Harmonizome dataset GeneSigDB Published Gene Signatures

Study: PMID:19266279
Link: http://genesigdb.org/genesigdb/signaturedetail.jsp?signatureId=19266279-ST2
Set type: PubMedID
Association: gene-PubMedID associations by PubMedID of publication reporting gene signature
Measurement: association by data aggregation

Genes (30):
TYMS, FOXM1, DPP3, PAFAH1B3, ANLN, CKS2, TOP2A, PCNA, CENPF, NUSAP1, CDK1, SMC4, DTL, CDKN3, NME1-NME2, RRM2, CENPA, BUB1, CCNB1, PBK, SQLE, KPNA2, TK1, CENPU, PRC1,
BUB3, RACGAP1, JPT1, NDC80, MELK
